Organism: Sus scrofa
Source: Gene Ontology annotations
Aspect: biological process
Evidence codes: ISS sequence or structural similarity

Genes annotated directly (1):
- LEP (leptin): involved in, ISS

Further genes annotated to more specific terms (1):
ESR1

GO term: regulation of nitric-oxide synthase activity
Any process that modulates the activity of the enzyme nitric-oxide synthase.
Identifier: GO:0050999
Synonyms: nitric-oxide synthase regulator; NOS regulator; regulation of NOS activity
Parent terms: is a regulation of oxidoreductase activity
Child terms with annotated genes: positive regulation of nitric-oxide synthase activity (1)
